microRNA set: positive regulation of canonical Wnt signaling pathway involved in controlling type B pancreatic cell proliferation (GO:2000081)
Species: Mus musculus
Database: miEAA, GO Annotations indirect mature

microRNAs (3):
mmu-miR-15a-5p mmu-miR-16-5p mmu-miR-27a-3p
